Netherton syndrome
Rattus norvegicus, Rat Genome Database disease ontology annotations

A skin disease that is characterized by chronic skin inflammation, trichorrhexis invaginata, atopic dermatitis and has material basis in mutations in the SPINK5 gene resulting in reduced capacity to inhibit serine proteases expressed in the skin.

Identifier: DOID:0050474
Synonyms: Comel-Netherton syndrome; ichthyosiform erythroderma with hypotrichosis and hyper-IgE; ICHTHYOSIS LINEARIS CIRCUMFLEXA; NETH; Netherton disease; NS
Parent terms: is a autosomal recessive congenital ichthyosis; is a syndrome; is a Multiple Abnormalities
Evidence codes: ISO sequence orthology; ISS sequence or structural similarity

Genes annotated directly (3):
- Gba1 (glucosylceramidase beta 1): severity, ISO PMID:16601670
- Spink5 (serine peptidase inhibitor, Kazal type 5): ISO from OMIM; ISO from ClinVar PMID:10835624; ISO PMID:19683336; 2 more
- St14 (ST14 transmembrane serine protease matriptase): ISO from CTD PMID:20657595
